# Shisa6

Organism: Mus musculus
Source: miEAA, miRTarBase mature

microRNAs (12):
mmu-miR-466l-5p, mmu-miR-149-5p, mmu-miR-34b-5p, mmu-miR-3071-5p, mmu-miR-24-3p, mmu-miR-15a-5p, mmu-miR-466i-5p, mmu-miR-760-5p, mmu-miR-3961, mmu-miR-466k, mmu-miR-669b-5p, mmu-miR-466d-5p
